organism UV response variant
Caenorhabditis elegans, WormBase phenotype annotations

Animals exhibit variations in their response to ultraviolet radiation compared to that observed in control animals.

Identifier: WBPhenotype:0000143
Parent terms: is a organism stress response variant; is a light response variant
Child terms with annotated genes: cell UV response variant (26); organism UV hypersensitive (47); organism UV resistant (16)

Genes whose perturbation gives this phenotype (5):
- lea-1 (Plant Late Embryo Abundant (LEA) related): (RNAi) WBPaper00062424
- him-1 (Structural maintenance of chromosomes protein 1): (allele) WBPaper00000565
- chk-1 (Serine/threonine-protein kinase chk-1): (RNAi) WBPaper00031253
- fis-1 (FIS1-related protein fis-1): (RNAi) WBPaper00044205
- csa-1 (WD_REPEATS_REGION domain-containing protein): (allele) WBPaper00046135

Further genes annotated to more specific terms (81):
amx-1, anr-7, ash-2, atl-1, atm-1, ced-13, cep-1, chk-2, clk-2, csb-1, daf-16, daf-2, dvc-1, eak-7, egl-1, elof-1, ercc-1, F35E12.2, F41H10.5, fcd-2, gcn-2, glp-1, gtf-2H5, hda-2, hda-3,
hda-6, hsb-1, hus-1, ifg-1, isw-1, lem-3, metl-5, mks-6, mrt-2, nft-1, oga-1, ogt-1, oxy-4, pbrm-1, pcn-1, phg-1, polh-1, polq-1, rad-23, rad-4, rad-51, rad-54.L, rad-7, rad-8, rad-9,
rbbp-5, rev-1, rev-3, rle-1, rpoa-2, rsks-1, scl-1, smk-1, snfc-5, spe-26, spo-11, spr-5, swsn-1, swsn-4, swsn-7, tiar-1, top-3A, tre-1, umps-1, uvs-1, vhl-1, wdr-5.1, xpa-1, xpb-1, xpc-1,
xpd-1, xpf-1, xpg-1, Y60C6A.2, Y76B12C.6, ZK355.8
